Organism: Danio rerio
Source: Gene Ontology annotations
Aspect: molecular function
Evidence codes: IBA biological aspect of ancestor; IEA electronic annotation; IMP mutant phenotype

Genes annotated directly (1):
- pam: enables, IMP PMID:29540787; IEA; IBA

GO term: peptidylglycine monooxygenase activity
Catalysis of the reaction: peptidyl-glycine + ascorbate + O2 = peptidyl(2-hydroxyglycine) + dehydroascorbate + H2O.
Identifier: GO:0004504
Synonyms: peptidylglycine 2-hydroxylase activity
Parent terms: is a oxidoreductase activity, acting on paired donors, with incorporation or reduction of molecular oxygen, reduced ascorbate as one donor, and incorporation of one atom of oxygen
